Organism: Homo sapiens
Source: SMPDB, Enrichment Map gene sets

Genes (18):
- ALDOA (aldolase, fructose-bisphosphate A)
- ENO1 (enolase 1)
- FBP1 (fructose-bisphosphatase 1)
- G6PC1 (glucose-6-phosphatase catalytic subunit 1)
- GALM (galactose mutarotase)
- GAPDH (glyceraldehyde-3-phosphate dehydrogenase)
- GPI (glucose-6-phosphate isomerase)
- HK2 (hexokinase 2)
- MDH2 (malate dehydrogenase 2)
- MPC1 (mitochondrial pyruvate carrier 1)
- PANK4 (pantothenate kinase 4 (inactive))
- PCK1 (phosphoenolpyruvate carboxykinase 1)
- PGAM1 (phosphoglycerate mutase 1)
- PGAM2 (phosphoglycerate mutase 2)
- PGM1 (phosphoglucomutase 1)
- SLC25A11 (solute carrier family 25 member 11)
- SLC2A2 (solute carrier family 2 member 2)
- TPI1 (triosephosphate isomerase 1)

Pathway: Phosphoenolpyruvate Carboxykinase Deficiency 1 (PEPCK1)
Identifier: SMP0120843
